Cdc42 protein signal transduction
Macaca mulatta, Gene Ontology annotations

An intracellular signaling cassette in which a small monomeric GTPase of the Cdc42 subfamily relays a signal.

Identifier: GO:0032488
Parent terms: is a Rho protein signal transduction
Aspect: biological process
Evidence codes: IEA electronic annotation

Genes annotated directly (1):
- WAS (WASP actin nucleation promoting factor): involved in, IEA
